GAD Gene-Disease Associations
Organism: Homo sapiens
Source: Harmonizome
Gene-disease associations curated from genetic association studies

HLA-C (beta thalassemia; beta-thalassemia; graft vs host disease; disease cluster belonging to disease group hematological (Genetic Association Database))
SERPINC1 (severe childhood thrombosis; disease cluster belonging to disease group cardiovascular (Genetic Association Database))
GPX1 (atherosclerosis, generalized; vascular disease; disease cluster belonging to disease group cardiovascular (Genetic Association Database))
HLA-A, HLA-B, HLA-DRB1 (organ donation; disease cluster belonging to disease group unknown (Genetic Association Database))
FCGR2A (fulminant meningococcal septic shock in children; disease cluster belonging to disease group infection (Genetic Association Database))
ESR1 (cardiovascular diseases; insulin resistance; disease cluster belonging to disease group cardiovascular (Genetic Association Database))
COL1A1, ESR1, RUNX2, VDR (bone diseases; osteoporosis; disease cluster belonging to disease group metabolic (Genetic Association Database))
MASP2, TLR2, TLR4 (bacteremia; hiv infections; pneumococcal infections; disease cluster belonging to disease group infection (Genetic Association Database))
CRP (thrombosis, arterial; disease cluster belonging to disease group cardiovascular (Genetic Association Database))
CYP1A1, GSTT1 (anemia, aplastic; aplastic anemia; leukemia, myeloid; myelodysplastic syndromes; myeloid leukemia; preleukemia; disease cluster belonging to disease group cancer (Genetic Association Database))
IL6, IL6R (infection; premature birth; disease cluster belonging to disease group infection (Genetic Association Database))
NOS1AP (death, sudden, cardiac; heart diseases; disease cluster belonging to disease group unknown (Genetic Association Database))
GZMB, PRF1, RAB27A, UNC13D (arthritis, juvenile rheumatoid; lymphohistiocytosis, hemophagocytic; disease cluster belonging to disease group immune (Genetic Association Database))
ADRB3, GYS1 (diabetes, type 2; hyperglycemia; uric acid; disease cluster belonging to disease group metabolic (Genetic Association Database))
SELENOS (cardiovascular diseases; metabolic diseases; obesity; disease cluster belonging to disease group cardiovascular (Genetic Association Database))
NAIP, SMN1, SMN2 (muscular atrophy, spinal)
CDH4, CNTN5, EHF, NNMT (volumetric brain mri; Is a quantification of brain volume using magnetic resonance imaging. (Experimental Factor Ontology, EFO_0004868))
CETP (lipid disorders; disease cluster belonging to disease group metabolic (Genetic Association Database))
NOS3 (pulse pressure; disease cluster belonging to disease group cardiovascular (Genetic Association Database))
CYP1A2 (caffeine metabolic ratio; smoking mutagenicity; disease cluster belonging to disease group pharmacogenomic (Genetic Association Database))
IL1B, IL1RN (gastritis, atrophic; precancerous conditions; stomach neoplasms; disease cluster belonging to disease group cancer (Genetic Association Database))
SLC6A4 (alcoholism; obstetric labor complications; disease cluster belonging to disease group chemdependency (Genetic Association Database))
HTR1B (schizoaffective disorder; alcoholism; bipolar disorder; suicide; disease cluster belonging to disease group psych (Genetic Association Database))
F5 (activated protein c resistance; coronary disease; coronary heart disease; thrombophilia; venous thrombosis; disease cluster belonging to disease group cardiovascular (Genetic Association Database))
GABRA1 (epilepsy, juvenile myoclonic; disease cluster belonging to disease group neurological (Genetic Association Database))
FBN2 (congenital contractural arachnodactyly)
CFTR, SPINK1 (exocrine pancreatic insufficiency; pancreatitis, alcoholic; pancreatitis, chronic; disease cluster belonging to disease group unknown (Genetic Association Database))
CYP2C9 (flubiprofen metabolism; disease cluster belonging to disease group pharmacogenomic (Genetic Association Database))
CYP1A1, CYP2E1, EPHX1, GSTM1, GSTT1 (occupational diseases; respiratory tract diseases; disease cluster belonging to disease group unknown (Genetic Association Database))
COMT, DRD4, SLC6A4 (fear during childbirth; disease cluster belonging to disease group psych (Genetic Association Database))
